Organism: Mus musculus
Source: Gene Ontology annotations
Aspect: biological process
Evidence codes: IDA direct assay; IEA electronic annotation; IMP mutant phenotype; ISO sequence orthology

Genes annotated directly (5):
- Rdx (radixin): involved in, IDA (occurs in hippocampal formation) PMID:25891999; IMP (occurs in hippocampal formation) PMID:25891999
- Mmp9 (matrix metallopeptidase 9): involved in, ISO
- Zdhhc2 (zinc finger, DHHC domain containing 2): involved in, ISO; IEA
- Itgb1 (integrin beta 1 (fibronectin receptor beta)): involved in, ISO
- Itgb3 (integrin beta 3): involved in, ISO; IEA

GO term: regulation of postsynaptic neurotransmitter receptor diffusion trapping
Any process that modulates the frequency, rate or extent of postsynaptic neurotransmitter receptor diffusion trapping.
Identifier: GO:0150054
Parent terms: is a regulation of cellular localization; is a regulation of biological quality; is a regulation of receptor localization to synapse
Regulates: regulates postsynaptic neurotransmitter receptor diffusion trapping
